# Bilateral talipes equinovarus

Organism: Homo sapiens
Source: DisGeNET, all sources
Class: Finding

Score 0.1 to 0.3 (16):
ATRX, COL5A1, COL6A1, DHCR24, SLC26A2, TGFBR2, UBE2A, GDF5, EBP, SYNE1, COG4, PSAT1, PIEZO2, WDR26, RSPO2, CTU2

UMLS: C1837835
